# Cerebellar medulloblastoma

Organism: Homo sapiens
Source: Human Phenotype Ontology gene annotations

Genes with this phenotype in their diseases (2):
- DICER1 (dicer 1, ribonuclease III): Familial multinodular goiter (ORPHA:276399, very rare)
- KEAP1 (kelch like ECH associated protein 1): Familial multinodular goiter (ORPHA:276399, very rare)

Identifier: HP:0007129
Parent terms: is a Medulloblastoma
